Organism: Homo sapiens
Source: miEAA, GO Annotations indirect mature

microRNAs (141):
hsa-let-7c-5p, hsa-miR-106a-5p, hsa-miR-106b-5p, hsa-miR-10b-5p, hsa-miR-1207-5p, hsa-miR-1225-3p, hsa-miR-1228-3p, hsa-miR-1233-5p, hsa-miR-1238-3p, hsa-miR-1247-3p, hsa-miR-1249-5p, hsa-miR-125a-5p, hsa-miR-125b-1-3p, hsa-miR-125b-5p, hsa-miR-1264, hsa-miR-1285-3p, hsa-miR-1296-3p, hsa-miR-149-3p, hsa-miR-150-3p, hsa-miR-150-5p, hsa-miR-151a-5p, hsa-miR-155-3p, hsa-miR-15a-5p, hsa-miR-16-5p, hsa-miR-17-5p,
hsa-miR-181a-5p, hsa-miR-185-5p, hsa-miR-18a-5p, hsa-miR-1909-3p, hsa-miR-194-3p, hsa-miR-1972, hsa-miR-19a-3p, hsa-miR-19b-3p, hsa-miR-200a-3p, hsa-miR-20a-5p, hsa-miR-2110, hsa-miR-214-3p, hsa-miR-214-5p, hsa-miR-221-3p, hsa-miR-222-3p, hsa-miR-223-3p, hsa-miR-23a-3p, hsa-miR-24-3p, hsa-miR-25-3p, hsa-miR-26a-1-3p, hsa-miR-26b-5p, hsa-miR-27a-3p, hsa-miR-28-3p, hsa-miR-28-5p, hsa-miR-300,
hsa-miR-3065-5p, hsa-miR-30a-5p, hsa-miR-30b-5p, hsa-miR-30c-5p, hsa-miR-30d-5p, hsa-miR-30e-5p, hsa-miR-3165, hsa-miR-3198, hsa-miR-324-5p, hsa-miR-330-3p, hsa-miR-335-5p, hsa-miR-34a-5p, hsa-miR-3529-3p, hsa-miR-375-3p, hsa-miR-377-3p, hsa-miR-4271, hsa-miR-4276, hsa-miR-4286, hsa-miR-4306, hsa-miR-4309, hsa-miR-4434, hsa-miR-4464, hsa-miR-4510, hsa-miR-4516, hsa-miR-4531,
hsa-miR-454-3p, hsa-miR-4644, hsa-miR-4650-5p, hsa-miR-4651, hsa-miR-4653-3p, hsa-miR-4682, hsa-miR-4697-3p, hsa-miR-4725-3p, hsa-miR-4728-5p, hsa-miR-4736, hsa-miR-4748, hsa-miR-4763-3p, hsa-miR-4795-5p, hsa-miR-485-5p, hsa-miR-491-5p, hsa-miR-5003-5p, hsa-miR-504-5p, hsa-miR-505-5p, hsa-miR-513b-3p, hsa-miR-518c-3p, hsa-miR-5193, hsa-miR-5196-3p, hsa-miR-5197-5p, hsa-miR-5587-3p, hsa-miR-5693,
hsa-miR-5702, hsa-miR-5703, hsa-miR-590-3p, hsa-miR-605-5p, hsa-miR-608, hsa-miR-612, hsa-miR-6127, hsa-miR-6129, hsa-miR-6130, hsa-miR-6133, hsa-miR-622, hsa-miR-638, hsa-miR-660-3p, hsa-miR-663a, hsa-miR-670-3p, hsa-miR-6722-3p, hsa-miR-6731-5p, hsa-miR-6749-3p, hsa-miR-6751-5p, hsa-miR-6752-5p, hsa-miR-6756-5p, hsa-miR-6760-5p, hsa-miR-6766-5p, hsa-miR-6778-5p, hsa-miR-6780b-5p,
hsa-miR-6785-5p, hsa-miR-6797-5p, hsa-miR-6803-5p, hsa-miR-6825-5p, hsa-miR-6835-5p, hsa-miR-6842-5p, hsa-miR-6880-5p, hsa-miR-6882-5p, hsa-miR-6883-5p, hsa-miR-7110-5p, hsa-miR-7150, hsa-miR-8071, hsa-miR-8085, hsa-miR-92a-1-5p, hsa-miR-92a-2-5p, hsa-miR-937-5p

microRNA set: bone marrow development (GO:0048539)
